# PMC8564895-jciinsight-6-132335-s029.xlsx-Vec pH19 DM CpGs-Unnamed 6 DMPK

Organism: Homo sapiens
Source: Enrichr library Rummagene kinases
Set type: gene sets mined from supplementary tables of open-access papers
Resource: https://rummagene.com/

Genes (992):
ABCB4, ABLIM1, ACACB, ACBD4, ACOT11, ACTRT3, ADAM8, ADAMTS14, ADAMTS15, ADAMTS18, ADAMTS8, ADAMTSL2, ADAMTSL3, ADCY1, ADGRE2, ADGRE5, ADGRG4, ADGRG5, ADRA1D, ADRA2C, ADRB3, AGAP2, AGRN, AK3, AKR1C1,
AKR1C2, AKR1C3, AKR1C4, AKR1E2, ALDH1A3, ALDH1L1, ALDH3A1, ALG14, ALK, ALPK3, AMER2, ANK1, ANKRD24, ANKRD40CL, ANO2, APC2, APOBEC3B, APOBEC3D, APOBEC3F, APOBEC3G, APOBEC3H, AQP12A, AQP12B, ARHGAP30, ARHGAP33,
ARHGAP9, ARHGDIG, ARHGEF3, ARHGEF33, ARHGEF5, ARNT2, ARTN, ARX, ASB2, ASH2L, ASPNAT, ATCAY, ATP1A3, ATP1B2, ATXN7L1, AVPR1A, B3GNT3, B4GALNT1, BACE2, BAIAP2, BANK1, BCL6, BCL9L, BCLAF1, BCO1,
BCORL1, BEND4, BEND6, BEND7, BHLHE22, BHMT2, BICDL1, BLK, BMAL2, BMP2, BMP7, BMP8A, BMP8B, BNC1, BNIP5, BORCS6, BPIFB3, BPIFB4, BRDT, BSN, BTN1A1, C1QC, C2CD4B, CA4, CACNA1A,
CACNA1E, CACNA1I, CACNG3, CACNG8, CADM3, CADPS, CALN1, CALY, CAMK2B, CAMSAP3, CAPN1, CAPN12, CAPN15, CARD10, CARMIL2, CASKIN2, CASZ1, CATIP, CAVIN3, CBLN1, CBLN4, CBX4, CCDC33, CCDC40, CCDC71L,
CCM2L, CCNA1, CD177, CD209, CD248, CD68, CD8A, CDH6, CDK5R1, CDYL, CEBPA, CELF5, CEP170B, CES2, CFAP52, CFAP73, CGAS, CHAT, CHD5, CHP2, CHRM2, CHRNB1, CHST5, CHST6, CILP,
CIRBP, CIT, CLDN19, CLPTM1L, CMAS, CMBL, CMIP, CNGB1, COL12A1, COL16A1, COL18A1, COL1A1, COL24A1, COL4A3, COL4A4, COL5A3, COL6A3, COL7A1, COMP, CORO1B, COX19, CPA6, CPE, CPEB2, CPSF1,
CPT1C, CRACDL, CRB2, CRB3, CREB3L2, CREB3L3, CRELD2, CRH, CRHR1, CRTC1, CRYBG1, CRYBG2, CRYGN, CSMD2, CSNK1G2, CTCFL, CTNND2, CTSB, CTSZ, CUL9, CXCL1, CXCL16, CXCL2, CXCL3, CYB561,
CYP11B1, CYP11B2, CYP2E1, CYTH1, CYTH3, DACT3, DAPK3, DBX2, DCAF11, DCAF12L1, DCAF12L2, DDX46, DDX54, DECR2, DHDDS, DIPK1B, DKK2, DLGAP1, DLGAP3, DLGAP4, DLX5, DMPK, DNAH2, DNAI2, DNAJA3,
DNAJA4, DNAJB1, DNAJB8, DNM2, DNTTIP2, DOC2B, DOCK1, DPP6, DPPA2, DPYSL2, DPYSL3, DPYSL5, DRC3, DRG2, DSP, DST, DUOX1, DUSP15, DUSP21, DUSP4, DYDC2, EEF1A2, EEPD1, EFCC1, EFHD1,
EFNB2, EGLN3, EHD1, EHD2, EIF4E3, ELFN2, ELOA, ELOVL1, EMC4, EMILIN2, EML3, EMX1, EPHA8, EPS15L1, EPS8L2, EPX, ERBB4, ERG, ERICH6, ESR1, EVC2, EVX1, F11, FA2H, FADS6,
FAM180A, FAM181A, FAM181B, FAM184A, FAM20A, FAM222A, FASTK, FAT2, FBRSL1, FBXO2, FGD2, FGD5, FGF1, FGF19, FHOD1, FIGNL2, FLT1, FLT4, FNDC1, FNDC3A, FOXA1, FOXA2, FOXB1, FOXC2, FOXE1,
FOXI1, FOXL1, FOXL2, FOXO3, FOXQ1, FOXS1, FRMD4A, FSTL4, FYB1, FZD10, FZD7, GABRB2, GADD45A, GAL, GALNT12, GAMT, GARIN5B, GAS6, GAS7, GASK1B, GATA4, GATA6, GBA2, GCGR, GDF6,
GDPD5, GFPT2, GIMAP8, GJB3, GLB1L3, GLI2, GLUL, GNA12, GNAL, GNAS, GOLGA3, GPIHBP1, GPR108, GPR37, GPRIN2, GPSM1, GRHL3, GRID2IP, GRIN1, GRIN2A, GRIN2C, GRM1, GSDMD, GSPT1, GSX1,
GUCY2D, GUCY2F, GZMM, HAND1, HCN1, HCRTR2, HDGFL2, HELZ2, HES6, HINFP, HIP1, HMX1, HNF1B, HNF4G, HNRNPH1, HNRNPM, HOPX, HOXA1, HOXA3, HOXA5, HOXA9, HOXB7, HOXB9, HS6ST3, HSD17B8,
HSF4, HTRA3, HUNK, HYDIN, ICAM5, IDUA, IGFN1, IGSF1, IGSF3, IL16, IL17RE, IL20RA, IL34, IL9R, ING5, INPP5D, INSM1, INSYN1, INTS1, IPMK, IQUB, IRAG1, IRAK2, IRF8, IRS2,
IRX4, IRX6, ISLR2, ISYNA1, ITGAE, ITGB2, ITGB4, ITGBL1, ITIH1, ITPRIPL2, IZUMO2, JAK3, JOSD2, JUP, KALRN, KBTBD11, KCNA3, KCNA6, KCNA7, KCND2, KCNG3, KCNH2, KCNH6, KCNIP2, KCNIP3,
KCNJ11, KCNJ12, KCNJ13, KCNJ18, KCNK1, KCNK10, KCNK13, KCNK15, KCNMA1, KCNN2, KCNQ2, KCNQ3, KCNQ4, KCNT1, KCTD10, KDM6B, KDR, KIAA1671, KIDINS220, KIF1A, KIF2B, KISS1R, KL, KLF14, KLF17,
KLF2, KLF6, KLHDC8A, KLK12, KLK14, KMT2D, KNCN, KRT19, KRT5, KRT84, LAMA5, LAMB3, LAMC3, LAMP5, LARGE2, LHFPL4, LHX8, LHX9, LINC02210-CRHR1, LINGO1, LMAN1L, LMBR1L, LMF1, LMO1, LMTK3,
LMX1B, LOXHD1, LRAT, LRCOL1, LRFN2, LRG1, LRP3, LRP8, LRPAP1, LRRC27, LRRC32, LRRC37A, LRRC37A2, LRRC37A3, LRRC37B, LRRC3C, LRRC71, LRRC74B, LRRK1, LTB, LTBP1, LTK, LY6G5C, LYNX1, LYNX1-SLURP2,
LYPD4, LYSMD4, LZTS3, MAB21L3, MAD1L1, MAFA, MAFB, MAFK, MAGEE1, MAML1, MANSC1, MAP2K7, MAP3K8, MAP6, MAP7, MARVELD3, MAST3, MATK, MATN3, MATN4, MAVS, MCF2L, MEFV, MEGF11, MELTF,
MEP1A, MESP2, MICA, MICB, MID2, MINDY4, MLH3, MLLT6, MMP28, MMP9, MN1, MNMIP1, MOGAT2, MOSPD3, MPO, MPP4, MRPL38, MRPS2, MRPS27, MRTFA, MT1X, MT2A, MTHFD1L, MTMR14, MUC2,
MUC6, MVP, MYBBP1A, MYH11, MYLK3, MYO15B, MYO1E, MYORG, NAGS, NALCN, NAP1L2, NAPSA, NAV2, NDRG4, NDUFB1, NEB, NEDD4L, NEURL1, NEURL3, NEUROD2, NFATC1, NFATC2, NFE2, NKX2-2, NKX2-4,
NKX2-6, NKX2-8, NLRC3, NLRP5, NLRX1, NMNAT3, NMU, NOS3, NOTCH1, NOTCH2, NPAS1, NPTX1, NR1H3, NRG1, NRL, NRROS, NRXN3, NUBP2, NUCB1, NXF2, NXF2B, NXPH1, OBSL1, OGFR, OR5M8,
OR7D4, OR9A4, OSCAR, OSMR, P2RX1, PACS1, PADI4, PAN2, PAPLN, PAPPA2, PARM1, PARVG, PAX9, PCDH10, PCDH8, PCDHA13, PCDHGA1, PCDHGA10, PCDHGA2, PCDHGA8, PCDHGB1, PCDHGB5, PDE1C, PDE4A, PDE4C,
PDGFB, PDK4, PDLIM1, PDLIM2, PDLIM7, PDPR, PDX1, PDXK, PENK, PER3, PERM1, PGRMC2, PHACTR4, PHETA2, PHLDB1, PHLDB3, PHRF1, PICK1, PIP5K1C, PITPNM3, PITX1, PLAGL1, PLCD1, PLCG2, PLEKHG4,
PLEKHH1, PLEKHM1, PLG, PLIN1, PLOD3, PLSCR4, PLTP, PNPLA2, PNPLA6, PODNL1, POGK, POLD1, POU3F1, POU4F1, PPARGC1B, PPFIA4, PPM1N, PRDM11, PRDM13, PRF1, PRKCE, PRM2, PRMT8, PROSER2, PRPF6,
PRR15, PRR18, PRR35, PRR7, PRRT1, PRRX2, PRSS1, PRSS2, PRSS3, PRSS3P2, PRSS56, PRTN3, PSCA, PSD4, PSMG3, PSORS1C2, PTGDR, PTK6, PTPN21, PTPRCAP, PTPRE, PTPRZ1, PUSL1, RAB37, RAB3D,
RAB3IL1, RABL6, RADIL, RAG1, RALGDS, RAPGEF3, RARG, RASGRF1, RASGRP4, RAX, RBL1, RBP3, RBP4, RCBTB2, RCOR2, RDH16, RDH5, REM2, RGCC, RGS19, RGS3, RHOB, RHPN2, RHPN2P1, RIMBP2,
RIMS2, RIPK4, RIPOR1, RIPPLY2, RNF112, ROBO2, ROGDI, ROR2, RORB, RPS6KL1, RRAGD, RSPO1, RUFY1, RUNX1T1, RXRA, RYR3, S1PR4, SAMD10, SCAND1, SCART1, SCN4A, SCN4B, SCNN1B, SCNN1G, SCUBE1,
SDK1, SDK2, SEC14L5, SELENOV, SEMA3B, SEMA5A, SEMA5B, SEMA6B, SEPTIN1, SEPTIN9, SETBP1, SFRP4, SGSM1, SH3GL3, SH3RF2, SHFL, SIGIRR, SIGLEC10, SIGLEC11, SIGLEC16, SKI, SKIDA1, SLC12A5, SLC16A11, SLC16A14,
SLC22A12, SLC22A23, SLC22A8, SLC29A4, SLC30A2, SLC34A3, SLC35D3, SLC35F1, SLC3A2, SLC4A1, SLC4A11, SLC52A1, SLC52A2, SLC5A2, SLC6A1, SLC6A2, SLC9A2, SMAD9, SMAGP, SMARCA2, SMARCC2, SMOC2, SMPD3, SNAI3, SNAP91,
SNCA, SNX30, SORBS3, SORCS3, SOX10, SOX18, SOX21, SOX8, SP8, SPATC1, SPEG, SPG11, SPHK1, SPHKAP, SPNS2, SPRED2, SPRED3, SPRN, SPSB1, SPTBN5, SRMS, SRRM3, ST8SIA3, STAB1, STAT5A,
STC2, STK11, STK25, STUB1, STUM, STYK1, SUFU, SULT1A1, SULT1A2, SULT1A3, SULT1A4, SURF6, SVOPL, SYDE2, SYK, SYMPK, SYN2, SYNE1, SYNM, SYT13, TACC1, TACC2, TACC3, TACR3, TAF6,
TAF8, TAFA3, TAS1R3, TBC1D2, TBCE, TBX21, TCERG1L, TCF24, TCF3, TCTN1, TECPR1, TEKT5, TENM2, TEP1, TEPSIN, TERT, TFAP2A, TFAP2C, TFPI2, TG, TGOLN2, THBD, THBS4, THRAP3, TJP2,
TLCD3B, TLNRD1, TLX1, TM9SF2, TMC5, TMEM108, TMEM132B, TMEM132E, TMEM200C, TMEM223, TMEM63A, TMEM79, TMEM94, TMPRSS6, TNFAIP8, TNK2, TNNC2, TNRC6C, TNS3, TNXA, TNXB, TOGARAM2, TOX2, TPBG, TRAF3IP2,
TRAF4, TRIL, TRIM14, TRIM15, TRIM31, TRIM41, TRIM58, TRIM67, TRIM9, TRIP10, TRMT2A, TRMT44, TRPM2, TRPV2, TRPV3, TSPEAR, TSPYL1, TSPYL6, TSSK3, TTBK1, TTC39C, TTN, TUB, TUBGCP2, TUNAR,
TWIST1, TXNDC12, UAP1L1, UBE2L3, UBE2L5, UCN3, UCP1, ULK2, UNC45B, UNC5A, UNKL, UPP1, USH1G, UTP20, VAPB, VARS2, VAT1L, VIPR2, VSX2, VTN, VWA5B2, VWC2, WDR17, WHRN, WNT1,
WNT11, WNT2B, WNT3A, WNT8B, WWP2, XAB2, XIRP1, XYLT1, YJU2, YPEL3, YY1, ZBTB22, ZBTB38, ZBTB46, ZBTB48, ZBTB7C, ZC3H12D, ZC3H18, ZCCHC14, ZDHHC4, ZFC3H1, ZFHX4, ZFP28, ZFR2, ZFYVE1,
ZMIZ2, ZNF185, ZNF267, ZNF329, ZNF335, ZNF362, ZNF365, ZNF423, ZNF462, ZNF511, ZNF541, ZNF580, ZNF668, ZNF836, ZNF841, ZNRF3, ZZEF1

Study: PMC8564895
